Organism: Schizosaccharomyces pombe
Source: PomBase single-locus phenotype annotations

Genes whose perturbation gives this phenotype (8):
- sen1 (helicase Sen1): sen1delta (deletion, transcript expression level) PMID:31294478
- tor2 (TORC1 serine/threonine protein kinase Tor2): tor2-L2048S (amino_acid_mutation, Not assayed or wild type, Chromatin immunoprecipitation experiment) PMID:37913773
- tor1 (TORC2 serine/threonine protein kinase Tor1): tor1delta (deletion, Chromatin immunoprecipitation experiment) PMID:41258116
- gcn5 (SAGA complex histone acetyltransferase catalytic subunit Gcn5): gcn5delta (deletion, Chromatin immunoprecipitation experiment) PMID:36793083
- cbf11 (DNA-binding transcription factor, CBF1/Su(H)/LAG-1 family Cbf11): cbf11delta (deletion, Chromatin immunoprecipitation experiment) PMID:38482739
- top1 (DNA topoisomerase I): top1delta (deletion, Chromatin immunoprecipitation experiment) PMID:25392932
- cbp1 (ARS-binding protein Cbp1): cbp1delta (deletion, Chromatin immunoprecipitation experiment) PMID:40132111
- dcr1 (dicer): dcr1delta (deletion, Chromatin immunoprecipitation experiment) PMID:27738016

Further genes annotated to more specific terms (2):
brc1, ctp1

Phenotype: increased protein localization to chromatin at rDNA
A cell phenotype observed in the vegetative growth phase of the life cycle in which the localization of a protein to chromatin at ribosomal DNA repeat regions is increased.
Identifier: FYPO:0004032
Synonyms: increased protein localisation to chromatin at rDNA; increased protein localization to chromatin at rDNA during vegetative growth; increased protein localization to chromatin at ribosomal DNA; increased protein localization to chromatin at rRNA genes
Parent terms: is a increased protein localization to chromatin during vegetative growth
Child terms with annotated genes: increased protein localization to chromatin at rDNA replication fork barrier (2); increased protein localization to chromatin at 3' end of rRNA genes (1)
